Organism: Homo sapiens
Source: DisGeNET, curated associations
Class: Disease or Syndrome

Associated genes (8):
- TTC19 (tetratricopeptide repeat domain 19): score 0.53; CTD, GENOMICS_ENGLAND; 0 papers
- UQCRC2 (ubiquinol-cytochrome c reductase core protein 2): score 0.31; CTD; 0 papers
- UQCRQ (ubiquinol-cytochrome c reductase complex III subunit VII): score 0.31; CTD; 0 papers
- CYC1 (cytochrome c1): score 0.30; CTD; 0 papers
- UQCRB (ubiquinol-cytochrome c reductase binding protein): score 0.30; CTD; 0 papers
- UQCC2 (ubiquinol-cytochrome c reductase complex assembly factor 2): score 0.30; CTD; 0 papers
- LYRM7 (LYR motif containing 7): score 0.30; CTD; 0 papers
- UQCC3 (ubiquinol-cytochrome c reductase complex assembly factor 3): score 0.30; CTD; 0 papers

Disease: MITOCHONDRIAL COMPLEX III DEFICIENCY (disorder)
UMLS: C1852372
